Set: RNA Polymerase I Transcription
Species: Homo sapiens
Database: Harmonizome dataset Reactome Pathways 2024
Link: https://reactome.org/PathwayBrowser/#/R-HSA-73864
Set type: pathway
Association: protein-pathway associations from curated pathways
Measurement: association by literature curation

Genes (79):
CAVIN1 CBX3 CCNH CDK7 CHD3 CHD4 EHMT2 ERCC2 ERCC3 ERCC6 GATAD2A GATAD2B GTF2H1 GTF2H2 GTF2H3 GTF2H4 GTF2H5 H2AB1 H2AC14 H2AC18 H2AC20 H2AC4 H2AC6 H2AC7 H2AJ
H2AX H2AZ2 H2BC1 H2BC11 H2BC12 H2BC12L H2BC13 H2BC14 H2BC15 H2BC17 H2BC21 H2BC26 H2BC3 H2BC4 H2BC5 H2BC9 H3-3A H3C15 H3C8 H4C1 HDAC1 HDAC2 KAT2A KAT2B MAPK3
MBD2 MBD3 MNAT1 MTA1 MTA2 MTA3 POLR1A POLR1B POLR1C POLR1D POLR1E POLR1F POLR1G POLR1H POLR2E POLR2F POLR2H POLR2K POLR2L RBBP4 RBBP7 RRN3 TAF1A TAF1B TAF1C
TAF1D TBP TTF1 UBTF
